Organism: Homo sapiens
Source: DSigDB
Evidence: approved drug, PubChem bioassay activity

Targets (4):
- ABCB1 (ATP binding cassette subfamily B member 1)
- OPRD1 (opioid receptor delta 1)
- OPRK1 (opioid receptor kappa 1): IC50 0.174 uM; IC50 0.5 uM
- OPRM1 (opioid receptor mu 1)

Compound: Naltrexone hydrochloride
